# Dpep2 (dipeptidase 2)

Organism: Mus musculus
Source: TFLink, small-scale evidence

Targets (1):
- Oprd1 (opioid receptor, delta 1): inferred by curator [TRRUST]; PMID 12890683, 29087512
